Organism: Homo sapiens
Source: miEAA, NPInter mature

microRNAs (34):
hsa-miR-3180-3p, hsa-miR-3145-3p, hsa-miR-203a-3p, hsa-miR-148a-3p, hsa-miR-3666, hsa-miR-205-3p, hsa-miR-198, hsa-miR-599, hsa-miR-130b-3p, hsa-miR-432-3p, hsa-miR-7-2-3p, hsa-miR-182-3p, hsa-miR-22-3p, hsa-miR-32-3p, hsa-miR-449a, hsa-miR-449b-3p, hsa-miR-96-3p, hsa-miR-454-3p, hsa-miR-34c-3p, hsa-miR-525-3p, hsa-miR-301a-3p, hsa-miR-148b-3p, hsa-miR-34a-3p, hsa-miR-520a-3p, hsa-miR-4295,
hsa-miR-301b-3p, hsa-miR-545-3p, hsa-miR-9-3p, hsa-miR-4282, hsa-miR-152-3p, hsa-miR-1193, hsa-miR-130a-3p, hsa-miR-1271-5p, hsa-miR-513a-3p

microRNA set: TAF4B
